Pulmonary Hypertension
Homo sapiens, Harmonizome dataset DisGeNET Gene-Disease Associations

Increased VASCULAR RESISTANCE in the PULMONARY CIRCULATION, usually secondary to HEART DISEASES or LUNG DISEASES.. A syndrome with pathological changes in the pulmonary arteries and impaired PULMONARY CIRCULATION that can be the result of PULMONARY HYPERTENSION. Ayerza syndrome is characterized by slowly developing ASTHMA; BRONCHITIS; DYSPNEA; and CYANOSIS in association with POLYCYTHEMIA. (Experimental Factor Ontology, EFO_0001361)

Link: https://www.disgenet.org/browser/0/1/0/C0020542
Set type: disease
Association: gene-disease associations curated from genetic association studies
Measurement: genetic association by data aggregation from genome-wide association and other genetic association studies

Genes (10):
ACVRL1, BMPR2, CAV1, ENG, HDAC1, HDAC4, HDAC5, KCNK3, PTCH2, SMAD9
